protein phosphorylation
Danio rerio, Gene Ontology annotations

The process of introducing a phosphate group on to a protein.

Identifier: GO:0006468
Synonyms: protein amino acid phosphorylation
Parent terms: is a phosphorylation; is a protein modification process
Child terms with annotated genes: I-kappaB phosphorylation (1); peptidyl-threonine phosphorylation (1); peptidyl-tyrosine phosphorylation (1); protein autophosphorylation (7)
Aspect: biological process
Evidence codes: IC inferred by curator; IDA direct assay; IMP mutant phenotype; IPI physical interaction; ISS sequence or structural similarity

Genes annotated directly (9):
- cdkl1 (cyclin dependent kinase like 1 (CDC2 related kinase)): acts upstream of or within, IDA PMID:21747697
- camk2a (calcium/calmodulin dependent protein kinase II alpha): acts upstream of or within, IDA PMID:20925123
- sik3 (SIK family kinase 3): involved in, ISS
- glyctk (glycerate kinase): involved in, ISS
- dclk2a (doublecortin like kinase 2a): acts upstream of or within, IDA PMID:20097902; IPI with jdp2b PMID:24582561
- acvr1l (activin A receptor, type 1 like): acts upstream of or within, ISS PMID:9566954
- pim2 (Pim-2 proto-oncogene, serine/threonine kinase): acts upstream of or within, IC PMID:10079300
- chek1 (checkpoint kinase 1): acts upstream of or within, IMP PMID:18510930
- jak1 (Janus kinase 1): involved in, ISS

Shown not to apply (2):
- coq8aa (coenzyme Q8A, genome duplicate a): involved in, ISS
- coq8b (coenzyme Q8B): involved in, ISS

Further genes annotated to more specific terms (8):
camk2g1, flt4, fyna, ikbkg, kdrl, melk, nlk2, yes1
